# GOBP_IMPORT_INTO_THE_MITOCHONDRION

Organism: Homo sapiens
Source: MSigDB 2026.2.Hs, GO biological process

import into the mitochondrion

Members (33):
- HSPA4 (heat shock protein family A (Hsp70) member 4)
- SLC25A38 (solute carrier family 25 member 38)
- GRPEL1 (GrpE like 1, mitochondrial)
- GRPEL2 (GrpE like 2, mitochondrial)
- SFXN2 (sideroflexin 2)
- TIMM44 (translocase of inner mitochondrial membrane 44)
- HSPA9 (heat shock protein family A (Hsp70) member 9)
- MPC2 (mitochondrial pyruvate carrier 2)
- TOMM7 (translocase of outer mitochondrial membrane 7)
- TIMM17B (translocase of inner mitochondrial membrane 17B)
- SFXN3 (sideroflexin 3)
- DNAJC19 (DnaJ heat shock protein family (Hsp40) member C19)
- PAM16 (presequence translocase associated motor 16)
- MPC1L (mitochondrial pyruvate carrier 1 like)
- TIMM50 (translocase of inner mitochondrial membrane 50)
- HSP90AA1 (heat shock protein 90 alpha family class A member 1)
- TIMM17A (translocase of inner mitochondrial membrane 17A)
- TOMM20L (translocase of outer mitochondrial membrane 20 like)
- TOMM34 (translocase of outer mitochondrial membrane 34)
- TOMM22 (translocase of outer mitochondrial membrane 22)
- TOMM70 (translocase of outer mitochondrial membrane 70)
- DNAJC15 (DnaJ heat shock protein family (Hsp40) member C15)
- TOMM20 (translocase of outer mitochondrial membrane 20)
- TOMM40 (translocase of outer mitochondrial membrane 40)
- MPC1 (mitochondrial pyruvate carrier 1)
- SFXN1 (sideroflexin 1)
- TOMM40L (translocase of outer mitochondrial membrane 40 like)
- ROMO1 (reactive oxygen species modulator 1)
- SAMM50 (SAMM50 sorting and assembly machinery component)
- TIMM21 (translocase of inner mitochondrial membrane 21)
- TIMM23B (translocase of inner mitochondrial membrane 23 homolog B)
- DNLZ (DNL-type zinc finger)
- TIMM23 (translocase of inner mitochondrial membrane 23)

Exact source: GO:0170036
